Organism: Schizosaccharomyces pombe
Source: Gene Ontology annotations
Aspect: molecular function
Further genes annotated only to more specific terms: 304
Evidence codes: EXP inferred from experiment; IBA biological aspect of ancestor; IDA direct assay; IEA electronic annotation; ISM sequence model; ISO sequence orthology; ISS sequence or structural similarity

Genes annotated directly (10):
- caf1 (CCR4-NOT core DEDD family RNase subunit Caf1): enables, IDA PMID:17452359
- dpm1 (dolichyl-phosphate beta-D-mannosyltransferase catalytic subunit Dpm1): enables, ISS
- duf89 (cobalt/nickel-dependent phosphatase): enables, EXP PMID:35314193; IEA
- duf8901 (cobalt/nickel-dependent phosphatase): enables, EXP PMID:35314193; IEA
- hsp10 (protein Hsp10): enables, IBA
- izh2 (hemolysin-III family protein): enables, ISO
- izh3 (hemolysin-III family protein): enables, ISO
- ngl1 (peptide N-glycanase): enables, IDA PMID:18279662
- rpe1 (ribulose phosphate 3-epimerase): enables, IBA
- tsr3 (SSU-rRNA maturation protein Tsr3): enables, ISM

Genes annotated directly: enables, IEA (71):
- ade1 (phosphoribosylamine-glycine ligase/phosphoribosylformylglycinamidine cyclo-ligase)
- ade6 (phosphoribosylaminoimidazole carboxylase Ade6)
- adh4 (alcohol dehydrogenase Adh4)
- amo1 (nuclear rim protein Amo1)
- arg4 (arginine specific carbamoyl-phosphate synthase Arg4)
- aro1 (multifunctional aromatic polypeptide Aro1)
- aru1 (arginase Aru1)
- atx1 (Cu chaperone Atx1)
- brl1 (histone H2B-K119 ubiquitin ligase complex (HULC) subunit, ubiquitin-protein ligase E3 Brl1)
- car1 (arginase Car1)
- ccc2 (Cu(2+) transporting ATPase Ccc2)
- ccs1 (superoxide dismutase Cu chaperone Ccs1)
- cps3 (zinc finger protein Cps3)
- cut6 (acetyl-CoA/biotin carboxylase)
- cwf2 (active spliceosome conformation promoter Cwf2)
- cwf24 (zf-C3HC4 domain-containing and GCN5-like protein cwf24)
- cym1 (metalloendopeptidase)
- dbl4 (ubiquitin-protein ligase)
- dph3 (diphthamide biosynthesis protein Dph3)
- dph4 (diphthamide biosynthesis protein Dph4)
- dus3 (tRNA dihydrouridine synthase Dus3)
- exo1 (exonuclease I Exo1)
- fab1 (1-phosphatidylinositol-3-phosphate 5-kinase Fab1)
- fma1 (methionine aminopeptidase Fma1)
- fma2 (methionine aminopeptidase Fma2)
- gld1 (glycerol dehydrogenase Gld1)
- glo1 (glyoxalase I glo1)
- gua1 (IMP dehydrogenase Gua1)
- hem2 (porphobilinogen synthase Hem2)
- his2 (histidinol dehydrogenase His2)
- iph1 (metallopeptidase)
- irc20 (ATP-dependent DNA helicase)
- lvs1 (beige protein 1)
- mas2 (putative MPP complex alpha subunit Mas2)
- mde1 (5'-methylthioribulose-1-phosphate dehydratase)
- mep33 (translation machinery associated protein Mep33)
- mot2 (CCR4-Not complex subunit Mot2)
- pcs2 (phytochelatin synthetase)
- pep7 (FYVE tethering component Pep7)
- pib1 (ubiquitin-protein ligase E/phosphatidylinositol(3)-phosphate binding protein)
- pib2 (zf-FYVE type zinc finger protein and glutamine sensor Pib2)
- pnu1 (endodeoxyribonuclease Pnu1)
- ppk26 (PAN complex subunit Ppk26)
- pqr1 (ubiquitin-protein ligase E3)
- pyr1 (pyruvate carboxylase Pyr1)
- qcr1 (MPP complex beta subunit Qcr1)
- qcr2 (ubiquinol-cytochrome-c reductase complex core protein Qcr2)
- rad8 (ATP-dependent chromatin remodeller/ubiquitin-protein ligase E3 Rad8)
- red5 (zinc finger CCCH domain-containing protein)
- rex3 (exonuclease Rex3)
- rhp16 (ATP-dependent helicase)
- rnf10 (ubiquitin-protein ligase E3)
- rrp2 (DNA translocase/ SUMO-targeted ubiquitin ligase E3)
- sdd3 (metallopeptidase)
- sod1 (superoxide dismutase Sod1)
- sod2 (manganese superoxide dismutase)
- SPOM_SPAC11D3.09 (agmatinase)
- SPOM_SPAC20G8.02 (DDHD family phospholipase)
- SPOM_SPAC824.09C (GTPase-activating protein)
- SPOM_SPAPB24D3.03 (agmatinase)
- SPOM_SPBC16A3.14 (mitochondrial ribosomal protein subunit S26)
- SPOM_SPBC3H7.04 (mitochondrial 37S ribosomal protein mS42)
- SPOM_SPBC8E4.03 (agmatinase 2)
- SPOM_SPCC1020.13C (DDHD family phospholipase)
- SPOM_SPCC1739.01 (zf-CCCH type zinc finger protein)
- sst4 (ESCRT 0 complex subunit sst4)
- uaf2 (U2 auxiliary factor small subunit Uaf2)
- ura1 (bifunctional carbamoyl-phosphate synthase/aspartate carbamoyltransferase Ura1)
- ysp2 (peptidase family M17 cytoplasmic leucyl aminopeptidase yspII (LAP yspII))
- yth1 (cleavage and polyadenylation specificity factor complex subunit Yth1)
- zfs1 (zinc finger protein)

GO term: metal ion binding
Binding to a metal ion.
Identifier: GO:0046872
Synonyms: metal binding
Parent terms: is a cation binding
Child terms with annotated genes: magnesium ion binding (60); calcium ion binding (42); alkali metal ion binding (1); transition metal ion binding (220)
